Organism: Danio rerio
Source: Alliance of Genome Resources disease annotations
Evidence codes: IEA electronic annotation

Associated genes (5):
- ryr2a (ryanodine receptor 2a (cardiac)): implicated via orthology, IEA based on unc-68 (Cel)
- ryr2b (ryanodine receptor 2b (cardiac)): implicated via orthology, IEA based on unc-68 (Cel)
- ryr1a (ryanodine receptor 1a (skeletal)): implicated via orthology, IEA based on Ryr1 (Mmu), unc-68 (Cel); IEA based on RYR1 (Hsa)
- ryr3 (ryanodine receptor 3): implicated via orthology, IEA based on unc-68 (Cel)
- ryr1b (ryanodine receptor 1b (skeletal)): implicated via orthology, IEA based on RYR1 (Hsa); IEA based on Ryr1 (Mmu), unc-68 (Cel)

Disease: congenital myopathy 1A
A congenital myopathy that is characterized by muscle weakness primarily affecting the proximal muscles of the lower limbs beginning in infancy or early childhood, although later onset of symptoms has been reported and that has material basis in heterozygous mutation in the ryanodine receptor-1 gene (RYR1) on chromosome 19q13. Heterozygous mutation in the RYR1 gene also causes susceptibility to malignant hyperthermia-1 (MHS1), patients with CMYP1A are at risk for MHS. Biallelic mutations in the RYR1 gene cause autosomal recessive CMYP1B, which shows overlapping features, but is typically more severe.
Identifier: DOID:3529
Synonyms: autosomal dominant congenital myopathy 1A; CCD; CCO; central core disease; central core disease of muscle; central core diseases
Parent terms: is a autosomal dominant disease; is a autosomal recessive disease; is a congenital myopathy
